Transcription factor: NKX6-2 (NK6 homeobox 2)
Species: Homo sapiens
Database: ChEA3 tissue library, colon
Content: genes co-expressed with the factor in samples of this tissue

Co-expressed genes (300):
SULT1A3, CPLX3, AC144568.4, ENPP7P4, CTXN2, RP11-113C12.4, RP11-15B24.3, DEFB109B, CTD-2207L17.1, ENPP7P7, RP11-303G3.6, RP11-157L3.6, RP11-481L19.3, DEFB131A, DEFB109D, ENPP7P3, GIMD1, MOXD2P, AC130709.1, RP11-382B18.5, PPP1R2P1, HMGN2P47, RP11-84A14.6, CTC-295J13.3, RP11-330M2.4,
SPDYE18, NUP210P3, RP11-403I13.4, CLDN34, RP11-481L19.2, IFITM4P, RP11-885B4.2, RP13-210D15.4, RP1-172N19.1, RP11-369J21.13, RP11-403I13.9, AC131097.4, XX-FW81066F1.2, TRGV1, GLUD1P6, RP3-511B24.5, GPR79P, SPINK7, RP11-262H14.11, DASS-23B5.1, FAM25G, CTD-2313N18.7, FAM25BP, OR5BK1P, RPSAP41,
AP005242.1, HMGN2P38, PFN1P3, PDZK1P1, HMGN2P35, AC016582.2, ANTXRLP1, AC007228.8, OR52H2P, AC090958.5, NBPF5P, RFPL1, AC025263.3, RP13-210D15.9, PGBD4P3, FAM25A, RP11-141C7.5, OR2A1, PARP4P3, HSFY2, CYP4F29P, RP11-119D9.4, AC004381.8, OR8T1P, RP3-465N24.5,
RP11-1221G12.2, RP11-433C9.3, CEACAM20, DEFB109A, MRPL35P3, PRSS51, ZNF839P1, HCG22, RP11-690I21.3, MGAM2, PFN1P4, RP11-266K4.1, GRIFIN, TTC36, AC005779.2, C5orf67, RP11-204M4.2, RPL13P6, AP002884.2, PFN1P6, RP11-508N22.9, RP11-23J9.7, CYP4A26P, OR5AH1P, PFN1P8,
RP4-614O4.11, ENPP7P2, SERTM2, ENPP7P1, AC009120.3, AC007283.4, BMS1P7, HMGB1P35, RP11-404P21.9, RP11-295P9.13, ABCB1, RP11-74M13.5, PTP4A1P6, RP11-12A20.11, RP11-553K23.2, STRIP1, RP11-214K3.25, RP11-141C7.2, RP4-777O23.3, RP5-937E21.8, RP11-343C2.9, RP11-343C2.7, ACOT6, RP11-403P17.5, AC213203.1,
FAM238A, MED28P7, RAB40AL, GJA9, RP11-100G15.12, KCNK4, UOX, RP11-402G3.5, ZNF705A, ERLEC1P1, AC114737.3, KIF28P, BP-2171C21.2, AC010642.2, TDH, RP11-23J9.6, RP11-727A23.8, CSPG4P13, CCDC179, CR848007.2, NPPA, ST3GAL1P1, GOLGA8M, AC018804.6, NKX2-2,
RP11-64D22.5, OR52V1P, RP11-586K12.13, BMS1P3, CTD-2547E10.6, ULK4P2, MRPS6P2, RPS21P4, RP11-474N8.9, CD99P1, SLC6A21P, PPP1R2P2, PZP2P, RP11-50E11.2, KRT89P, HMGN2P27, PFN1P10, RP11-106M3.2, RP11-192I24.1, UBE2Q2P11, ETDB, RBMY2EP, PTCHD3P1, KRT73, AC073135.8,
CICP6, CTC-250P20.2, RP11-98L12.2, VPS11, GABARAPL3, RP11-392E22.5, ZNF883, AC055876.1, RP11-440I14.4, CEP164P1, RP13-512J5.1, AC073464.7, SIGLEC22P, RP11-505K9.4, TRIM26BP, CLEC20A, CCDC192, RP11-100G15.10, NIPA2P1, CDRT15, GS1-124K5.8, BMS1P2, RP11-402G3.3, MT1CP, KRTAP5-2,
SMURF2P1, RAB28P5, UBE2L2, GLUD1P2, AC010547.9, NUPR2, RP11-206L10.8, CH17-478G19.2, ACR, RP11-248C1.3, TMED11P, RP11-69H7.2, RP11-55J15.2, RP11-1223D19.1, RP13-33H18.1, RP11-741G21.1, ADAM20P1, ANOS2P, ANKRD18CP, CALR4P, CAPN3, BMS1P4, RP11-340E6.1, OR6E1P, CTC-459F4.6,
CCL27, CSPG4P5, OR14A2, PGA5, HNRNPA1P62, AF011889.5, ZFP92, LILRP2, RP11-495P10.10, PLGLA, RP11-77K12.5, AC007875.2, RP11-58C22.1, SNX18P26, RP11-274B21.13, NUS1P2, RP11-6B6.3, RP11-123K3.4, KRT18P60, GPR61, RP11-551L14.8, SEC16B, AC023908.1, AGAP10P, ALX3,
RP11-756A22.7, FAM90A2P, RP5-875O13.6, ATE1OSP, FAM187B2P, RPL23AP34, IMPA1P1, SCAMP1, AC092835.2, SAPCD1, OR7E13P, HCG27, RP11-96C23.11, YTHDF3, RP11-894J14.5, LGALS9DP, FAM238B, TRIM17, SLC25A24P1, TRAJ53, RP1-302G2.5, RNF126P1, RP4-533D7.3, TEX21P, RP11-231C14.6,
RP11-12A20.13, SPTLC1P1, ALG1L2, AC096579.13, DCST1, RP11-848G14.2, IDSP1, AC000095.12, NRN1L, FAM86HP, RPL7P42, MIPEPP3, AC007272.3, RP11-697N18.3, SMIM10L2B, ZCCHC18, AL078584.1, LDC1P, RP11-353N4.5, SERGEF, FBP2, CTD-2285G11.1, U82670.9, COX7BP2, VENTXP6
